microRNA set: GO0030155 regulation of cell adhesion
Species: Homo sapiens
Database: miEAA, miRWalk GO mature

microRNAs (69):
hsa-let-7b-5p, hsa-let-7e-5p, hsa-miR-1-3p, hsa-miR-101-3p, hsa-miR-103a-3p, hsa-miR-106a-5p, hsa-miR-10a-5p, hsa-miR-122-5p, hsa-miR-1229-3p, hsa-miR-124-3p, hsa-miR-1256, hsa-miR-125b-5p, hsa-miR-138-5p, hsa-miR-140-3p, hsa-miR-145-5p, hsa-miR-146a-5p, hsa-miR-148b-3p, hsa-miR-149-5p, hsa-miR-155-5p, hsa-miR-15b-5p, hsa-miR-16-5p, hsa-miR-17-3p, hsa-miR-17-5p, hsa-miR-181a-5p, hsa-miR-186-5p,
hsa-miR-18a-3p, hsa-miR-18a-5p, hsa-miR-191-5p, hsa-miR-192-5p, hsa-miR-193b-3p, hsa-miR-197-3p, hsa-miR-199a-5p, hsa-miR-203a-3p, hsa-miR-204-5p, hsa-miR-20a-5p, hsa-miR-21-5p, hsa-miR-215-5p, hsa-miR-221-3p, hsa-miR-222-3p, hsa-miR-23b-3p, hsa-miR-24-3p, hsa-miR-26a-5p, hsa-miR-26b-5p, hsa-miR-29a-3p, hsa-miR-30a-5p, hsa-miR-30c-5p, hsa-miR-31-5p, hsa-miR-320a-3p, hsa-miR-324-3p, hsa-miR-328-3p,
hsa-miR-331-3p, hsa-miR-335-5p, hsa-miR-340-3p, hsa-miR-342-3p, hsa-miR-346, hsa-miR-34a-5p, hsa-miR-375-3p, hsa-miR-484, hsa-miR-505-3p, hsa-miR-505-5p, hsa-miR-584-5p, hsa-miR-615-3p, hsa-miR-92a-3p, hsa-miR-92b-3p, hsa-miR-93-3p, hsa-miR-93-5p, hsa-miR-941, hsa-miR-96-5p, hsa-miR-98-5p
